# autosomal dominant intellectual developmental disorder 75

Organism: Homo sapiens
Source: Rat Genome Database disease ontology annotations
Evidence codes: IAGP association of genotype and phenotype

An autosomal dominant intellectual developmental disorder that has material basis in heterozygous mutation in the DHX9 gene on chromosome 1q25.

Genes annotated directly (1):
- DHX9 (DExH-box helicase 9): IAGP from ClinVar; IAGP from OMIM; IAGP from ClinVar PMID:25741868; 1 more

Identifier: DOID:0061048
Synonyms: DHX9-RELATED DISORDER; MRD75
Parent terms: is a autosomal dominant intellectual developmental disorder
